NKX6-2 (NK6 homeobox 2)
Homo sapiens, ChEA3 tissue library, all tissues

Content: genes co-expressed with the factor in samples of this tissue

Co-expressed genes (300):
HAPLN2, DBNDD2, TMEM235, MAG, MOG, SEPTIN4, PAQR6, APLP1, CARNS1, PLEKHB1, MOBP, ERMN, TMEM151A, PRR18, MBP, GPRC5B, TPPP, PLP1, LGI3, CNP, MAPK8IP1, LMTK1, GNAO1, HMGN5, CEND1,
PTGDS, MTURN, S100B, FA2H, QDPR, SLC22A17, ABCA2, SRCIN1, FAIM2, B3GAT1, SNCB, SYN1, CABP1, MAP6D1, KCNJ10, BRSK1, CERCAM, CERS1, CNDP1, RUNDC3A, PLEKHH1, NDRG2, OPALIN, SLC5A11, SELENOW,
TUBB4A, TTYH2, MAPK8IP2, CPLX1, TMEM144, PNMA8B, CA11, JPH3, MT3, TMEM59L, WNT7B, KCNJ9, SCAMP5, CELF5, CDK18, CHADL, FGF1, MAP1A, CLIP3, CAMK2N1, VSTM2B, GABRA1, PALM, ELAVL3, CHN1,
ASPNAT, KIF5A, PSD, FAM43B, PRRT1, CAMK2B, GPR37, RNF208, LHPP, GABBR2, NACAD, PRKAR1B, DTNA, SULT4A1, SLC12A5, HCN2, APBB1, VAMP2, DNM1, TAFA5, BRSK2, TCEAL6, SPTBN4, ATP1B2, NRXN2,
STMN3, NFASC, PRKCG, CTXN1, APC2, LARP6, PEX5L, ANKS1B, PSD2, STX1B, GRIN1, LRRC4B, FBXO2, EFHD1, TTC9B, LMTK3, SYP, PHYHIP, RAB40B, CACNG7, PDZD4, KCNC1, SLC17A7, CCK, ADORA1,
AK5, CLDND1, EPB41L1, FBXL16, RP5-1187M17.10, FXYD7, CADM3, ARHGEF4, OTX1, RAB3A, DTX3, GDI1, SYN2, TTLL7, HSPA2, NCDN, KIF5C, NDRG4, PACSIN1, PCSK1N, GDF1, DNAJB2, SLC8A2, OLFM1, DOC2A,
CASKIN1, DLG2, MYRF, KCNQ2, RBFOX3, CALY, CNTNAP4, KIF1A, RBFOX1, BCAS1, RAPGEF4, SYT11, PINK1, DDN, DAAM2, SNPH, SCD5, NRGN, KCNJ4, PRRT2, CPLX2, ENHO, CTNND2, ATP2B2, SSBP3,
SNAP91, CAMK2A, SYT1, CADM4, GJC2, GPR37L1, NCS1, SCN2B, LYNX1, SLAIN1, VSNL1, GRIN2A, NRG3, NCAM1, CHST1, CDH20, PIANP, RAPGEF5, SMIM10L2B, SEZ6L2, PPP2R2C, PEBP1, RAB6B, TCEAL5, MAPT,
SLC1A2, CAMTA1, CHD5, INPP5A, CNIH2, GABRD, CELF4, GABRG2, ADAM11, MAST1, AIFM3, BSN, HAPLN4, GNG3, KCNH3, KCNT1, PDIA2, ASPHD1, STXBP1, SV2A, JPH4, GPR62, REEP2, FAM171A1, SLC25A23,
ZSCAN18, PPP1R14A, PTPN5, TCEAL2, SNAP25, CHRM1, SLC6A7, HPCAL4, CAMK2N2, SYNGR1, SLCO1A2, KNDC1, KRTAP5-10, PRPF38AP2, CORO2B, GABBR1, LY6H, FAM131B, IGSF21, DLG4, SHC3, MAPRE3, IQSEC3, SLC24A2, FMNL2,
DIRAS2, DNAJC6, GNG7, RP11-359M6.2, AGAP3, ALDOC, RIMS3, PAQR8, ATP1A3, ATCAY, ARNT2, LGI4, MGAT3, FBXO44, FEZ1, YWHAH, STMN4, ATP1A2, ARHGDIG, ANKRD24, GRM3, UNC5A, MGAT5B, HPCA, ARHGEF25,
HIPK2, TMEM179, ROGDI, VXN, KCNMB4, RPH3A, NAPB, MT-ND3, B4GAT1, CALM1, SV2B, PHF24, APBA2, SEPTIN3, TMEM130, MCF2L, AGAP1, CDK5R2, METRN, SCN1B, MAP1LC3A, NYAP1, FAM163B, CPNE6, DNM3
